boutonneuse fever
Mus musculus, Rat Genome Database disease ontology annotations

A spotted fever that has material basis in Rickettsia conorii subsp conorii, which is transmitted by dog tick (Rhipicephalus sanguineus). The infection has symptom fever, has symptom eschar (usually single), has symptom regional adenopathy, has symptom maculopapular rash on extremities.

Identifier: DOID:14095
Synonyms: African tick typhus; Boutonneuse disease; Boutonneuse fevers; Kenyan tick typhus; Kenya tick typhus; Marseilles fever
Parent terms: is a spotted fever
Evidence codes: IEP expression pattern; ISO sequence orthology

Genes annotated directly (4):
- C3 (complement component 3): ISO PMID:3361150
- Cfb (complement factor B): ISO PMID:3361150
- Cxcl10 (C-X-C motif chemokine ligand 10): IEP PMID:14507644
- Cxcl9 (C-X-C motif chemokine ligand 9): IEP PMID:14507644
